GO term: BMP signaling pathway
Species: Caenorhabditis elegans
Database: Gene Ontology annotations
Description: The series of molecular signals initiated by the binding of a member of the BMP (bone morphogenetic protein) family to a receptor on the surface of a target cell, and ending with the regulation of a downstream cellular process, e.g. transcription.
Identifier: GO:0030509
Synonyms: BMP signalling pathway; bone morphogenetic protein signaling pathway; bone morphogenetic protein signalling pathway
Parent terms: is a transforming growth factor beta receptor superfamily signaling pathway; part of cellular response to BMP stimulus
Aspect: biological process
Evidence codes: IBA biological aspect of ancestor; IC inferred by curator; ISS sequence or structural similarity

Genes annotated directly (4):
- daf-4 (Cell surface receptor daf-4;Serine/threonine-protein kinase receptor;receptor protein serine/threonine kinase): involved in, IC PMID:8413626; IBA
- dbl-1 (Protein dbl-1): involved in, IBA; ISS PMID:9847238
- sma-3 (Dwarfin sma-3): involved in, IBA; ISS PMID:8570636
- sma-6 (Serine/threonine-protein kinase receptor sma-6): involved in, ISS PMID:9847239

Genes annotated directly: involved in, IBA (7):
- daf-14 (Smad-related protein daf-14)
- daf-3 (Smad protein daf-3)
- daf-7 (Dauer larva development regulatory growth factor daf-7)
- drag-1 (Repulsive guidance molecule B homolog drag-1)
- sma-2 (Dwarfin sma-2;MH2 domain-containing protein)
- sma-4 (Dwarfin sma-4;MH2 domain-containing protein)
- tig-2 (TGF-beta family profile domain-containing protein)
